Regulator: Ring1 (ring finger protein 1)
Organism: Mus musculus
Source: RegNetwork

Targets (26):
Cbx4, Yy1, L3mbtl2, Ezh1, Bap1, Bmi1, Rbbp7, Hdac2, Rbpj, Cbx2, Pcgf6, Runx1, Ring1, Rybp, Cbx8, Cbx7, Ezh2, Pcgf1, Rnf2, Phc1, Pcgf2, Kdm2b, Suz12, Rbbp4, E2f6,
Phc2
